# Autoimmune hepatitis

Organism: Homo sapiens
Source: Enrichr library Jensen DISEASES
Set type: genes associated with a disease
Resource: http://diseases.jensenlab.org/

Genes (11):
ASGR1 SEPSECS AMELX ENAM ACTA1 F2 CYP1A2 FTCD RIT2 CYP2D6 CENPB
